Organism: Homo sapiens
Source: LncTarD

Negatively regulated targets (1):
- RAB5B (RAB5B, member RAS oncogene family): Colorectal cancer, interact with protein, cell proliferation(+);cell invasion(+);angiogenesis(+); PMID 30511962

Regulator (lncRNA or gene): APC1
